# positive regulation of smoothened signaling pathway

Organism: Gallus gallus
Source: Gene Ontology annotations
Aspect: biological process
Evidence codes: IBA biological aspect of ancestor; IEA electronic annotation; ISS sequence or structural similarity

Any process that activates or increases the frequency, rate or extent of smoothened signaling.

Genes annotated directly (5):
- ULK3 (unc-51 like kinase 3): involved in, ISS
- SHH (sonic hedgehog): involved in, IEA; ISS
- GAS8 (growth arrest specific 8): involved in, IBA; IEA
- DYRK2 (dual specificity tyrosine phosphorylation regulated kinase 2): involved in, ISS
- SMO (smoothened, frizzled class receptor): involved in, IEA; ISS

Genes annotated directly: involved in, IEA (16):
CCDC66, DCDC2, DLG5, GAS1, GRK2, HHAT, MAPK3, PDCL, SETD7, SFRP1, SMURF2, STK36, TEDC1, TUBD1, TXNDC15, ULK4

Identifier: GO:0045880
Synonyms: positive regulation of hedgehog signaling pathway; positive regulation of hh signaling pathway; positive regulation of smoothened signalling pathway; up regulation of smoothened signaling pathway; up-regulation of smoothened signaling pathway; upregulation of smoothened signaling pathway
Parent terms: is a regulation of smoothened signaling pathway; is a positive regulation of signal transduction
Regulates: positively regulates smoothened signaling pathway
